# rolipram

Organism: Homo sapiens
Source: DSigDB
Evidence: ChEMBL activity

Targets (1):
- ADRB2 (adrenoceptor beta 2)
